Curated Gene Ontology annotations of one organism
Evidence codes: ISS sequence or structural similarity

cytochrome-c oxidase activity (molecular function, GO:0004129)
- MT-CO2 (Cytochrome c oxidase subunit 2): enables, ISS; contributes to, ISS

mitochondrial inner membrane (cellular component, GO:0005743)
- MT-CO2: located in, ISS

respiratory chain complex IV (cellular component, GO:0045277)
- MT-CO2: part of, ISS

Organism: Georychus capensis
